CUL4A
Homo sapiens, Enrichr library Enrichr Submissions TF-Gene Coocurrence

Set type: genes that most often occur with a transcription factor in gene lists submitted by users
Resource: http://amp.pharm.mssm.edu/Enrichr

Genes (299):
ABCE1, ACLY, ACTB, ACTG1, ACTN1, ACTN4, ACTR2, ACTR3, AHNAK, ALDOA, ANXA1, ANXA2, ANXA5, APP, ARF4, ASNS, ASPH, ATP1A1, ATP2A2, ATP5F1A, ATP5F1B, AURKB, B2M, BHLHE40, BSG,
CALR, CAND1, CANX, CAPRIN1, CBX3, CCT2, CCT3, CCT4, CCT5, CCT6A, CCT7, CD44, CD47, CDK6, CDKN1A, CELSR1, CFL1, CHD4, CLIC4, CLTC, CNBP, COLEC11, CORO1C, CSDE1, CSE1L,
CSNK1A1, CTDSP2, CTNNB1, CUL1, CUL3, DDB1, DDOST, DDR2, DDX1, DDX17, DDX21, DDX3X, DDX5, DDX6, DEK, DHX15, DNAJA1, DNMT1, DNPEP, DPYSL2, DYNC1H1, EEF1A1, EEF2, EGR1, EIF2S2,
EIF3A, EIF3B, EIF4A1, EIF4A2, EIF4B, EIF4G1, EIF4G2, EIF5, ENO1, EPRS1, EWSR1, EZR, FANCA, FASN, FLNA, FLNB, FN1, FOXO3, FUBP1, FYN, G3BP1, G3BP2, GAPDH, GARS1, GNAS,
GPI, GTF2I, GTPBP4, HDAC2, HDLBP, HMGB1, HMGB2, HNRNPA1, HNRNPA2B1, HNRNPC, HNRNPD, HNRNPDL, HNRNPF, HNRNPH1, HNRNPK, HNRNPM, HNRNPR, HNRNPU, HOOK1, HOOK2, HSP90AA1, HSP90AB1, HSP90B1, HSPA4, HSPA5,
HSPA8, HSPA9, HSPB1, HSPD1, HSPH1, HUWE1, IARS1, IGF2R, ILF3, IPO5, IPO7, IQGAP1, ITGB1, ITM2C, IVNS1ABP, JUN, KIF5B, KPNA2, KPNB1, KTN1, LAMP1, LASP1, LBR, LDHA, LIMA1,
LMNA, LMNB1, LRIG1, LRPPRC, LRRFIP1, MACF1, MAPK1, MAT2A, MATR3, MBNL1, MCL1, MCM3, MCM4, MCM6, MCM7, MLF2, MRPS12, MRPS7, MTDH, MTHFD1, MYC, MYH10, MYH9, NAMPT, NAP1L1,
NCOA3, NONO, NPM1, NUCLEOLIN, P4HB, PABPC1, PAICS, PARP1, PCBP2, PCID2, PCNA, PDLIM5, PDPK1, PFKP, PGK1, PICALM, PIGU, PIK3R1, PITRM1, PKM, PKN1, PLEC, POLR1B, POLR1G, PPA1,
PPP1CB, PRDX1, PRDX2, PRDX3, PRKAR1A, PRKCSH, PRKDC, PRNP, PSMA7, PSMC6, PSMD1, PSMD11, PSMD12, PSMD2, PTBP1, PXDN, RACK1, RAD21, RAD23B, RAN, RANBP2, RB1, RBBP4, RBM39, RDX,
ROCK2, RPL5, RPS24, RPS6, RRM2, RTN4, SERBP1, SET, SF3B1, SF3B3, SFPQ, SKP1, SLC38A2, SLC3A2, SLC7A5, SMARCA2, SMARCA4, SMARCA5, SMARCC1, SMC3, SMC4, SND1, SON, SPAG9, SPTBN1,
SQSTM1, SRCAP, SRSF1, SRSF2, SRSF6, STAT1, STAT3, STIP1, SYNCRIP, TARS1, TCP1, TFDP1, TFRC, TMPO, TNPO1, TOP1, TOP2A, TOP2B, TPI1, TPM1, TPR, TPT1, TRAF3, TRIP12, TSC22D1,
TUBA1A, TUBB, TXNIP, UBC, UBE2D3, UBE3A, USP7, USP9X, VCL, VCP, VDAC1, VIM, VPS35, WDR1, WNK1, XPO1, XPOT, YBX1, YBX3, YWHAB, YWHAE, YWHAG, YWHAQ, YWHAZ
